microRNA set: CCUGGGA
Species: Mus musculus
Database: miEAA, miRBase Seed family mature

microRNAs (2):
- mmu-miR-3474
- mmu-miR-6945-5p
